# abnormal esophageal epithelium morphology

Organism: Mus musculus (genes given as human orthologs)
Source: Harmonizome dataset MPO Gene-Phenotype Associations
Set type: phenotype
Association: gene-phenotype associations from phenotyping studies of knockout mice
Measurement: association by various assays depending on phenotype

any structural anomaly of the epithelial layer that lines the luminal space of the esophagus (Mammalian Phenotype Ontology, MP_0000468)

Genes (14):
- EGFR (epidermal growth factor receptor)
- SHARPIN (SHANK associated RH domain interactor)
- SLC9A3 (solute carrier family 9 member A3)
- KDF1 (keratinocyte differentiation factor 1)
- KEAP1 (kelch like ECH associated protein 1)
- ATP2A2 (ATPase sarcoplasmic/endoplasmic reticulum Ca2+ transporting 2)
- FZD4 (frizzled class receptor 4)
- KRT5 (keratin 5)
- ITGB4 (integrin subunit beta 4)
- TP63 (tumor protein p63)
- SOX2 (SRY-box transcription factor 2)
- KRT4 (keratin 4)
- SLC4A2 (solute carrier family 4 member 2)
- RAB25 (RAB25, member RAS oncogene family)

Link: http://www.informatics.jax.org/searches/Phat.cgi?id=MP:0000468
